emirates
Homo sapiens, Harmonizome dataset GeneRIF Biological Term Annotations

Set type: biological term
Association: gene-biological term associations from literature-supported statements describing functions of genes
Measurement: association by literature curation

Genes (8):
GNB3, EVC2, ADAMTSL2, NSUN2, CFTR, CNGA3, NF1, IVD
